Organism: Homo sapiens
Source: Harmonizome dataset HMDB Metabolites of Enzymes
Set type: metabolite
Association: protein-metabolite associations by manual literature curation
Measurement: association by literature curation

Genes (77):
PCYT1A, PLSCR4, ATP8B2, PLA2G10, PLA2G4A, PLA2G2E, ATP8B1, CHKA, PLSCR2, ATP10D, PITPNM1, PLA2G2C, PLTP, SCGB1A1, ATP8B3, LCAT, CEPT1, PLA2G4C, PLA2G4F, ATP11C, PLA2G3, PLSCR1, LPCAT3, PLA2G4B, LYPLA1,
LRAT, BDH1, PLCD3, CHPT1, ATP11B, PITPNB, APOA5, PCTP, PEMT, ATP11A, PLA2G6, SGMS1, PLD1, PLA2G1B, ATP8A1, PLA2G2A, PTDSS1, ATP9A, PLA2G2F, PLA2G15, PLD6, PLSCR5, ATP8B4, PLA2G12A, PLD2,
LPCAT2, PLSCR3, PCYT1B, LYPLA2, PITPNA, PITPNM2, PLD3, PLA2G4E, PNPLA6, ABCB4, LPCAT1, MOGAT2, ATP10A, PLA2G12B, PITPNM3, PEBP1, PLA2G2D, PLA2G5, CLC, ATP10B, PEBP4, PLA2G4D, ATP8A2, PLB1, ARFGAP1,
PLD4, SGMS2

Gene list: PC(18:1(9Z)/14:1(9Z))
Link: http://www.hmdb.ca/metabolites/HMDB08098
